Disease: axonal neuropathy
Species: Danio rerio
Database: Alliance of Genome Resources disease annotations
Identifier: DOID:7319
Parent terms: is a neuropathy
Child terms with annotated genes: infection-induced acute-onset axonal neuropathy (1); Giant Axonal Neuropathy (2); Autosomal Recessive Spinocerebellar Ataxia with Axonal Neuropathy (3)
Evidence codes: IEA electronic annotation

Associated genes (2):
- aars2 (alanyl-tRNA synthetase 2, mitochondrial (putative)): implicated via orthology, IEA based on ALA1 (Sce)
- morc2 (MORC family CW-type zinc finger 2): implicated via orthology, IEA based on MORC2 (Hsa)

Further genes annotated to more specific terms (6):
- rcc1 (regulator of chromosome condensation 1)
- gan (gigaxonin)
- dcaf8 (DDB1 and CUL4 associated factor 8)
- tdp1 (tyrosyl-DNA phosphodiesterase 1)
- coa7 (cytochrome c oxidase assembly factor 7)
- setx (senataxin)
